Factor: BRF1 (BRF1 general transcription factor IIIB subunit)
Species: Homo sapiens
Database: ChIP-Atlas target genes
Method: ChIP-seq peaks within 1 kb of the transcription start site, averaged over public experiments; at most 1,000 genes are listed

Genes ranked by mean peak score (702):
NDUFS7, BCAR3, METTL26, ZNF839, POLG, RAB11A, FBXO31, PPP6R3, H4C8, SACM1L, LTA4H, PRMT5, SMARCC2, WBP4, ELF1, PLEKHG2, KNL1, CFAP418, HSPA6, ILF2, NCOA7, LUC7L2, FMC1-LUC7L2, FMC1, DCT,
B4GAT1, TIA1, RPS29, POLR3E, LASP1, DPP9, PPEF1, SHF, HMGN4, SLC27A4, RNASE4, ANG, OR1F1, MYNN, ALOXE3, MTRNR2L2, PGK1, MTRNR2L8, PAMR1, LYNX1-SLURP2, LYNX1, CGB2, STK17A, RAB22A, SEPTIN9,
EEF1A1, ZNF70, SCARB1, ARNT, IGSF8, SYPL1, SOWAHA, RAC1, CFAP410, ANKRD39, NEMF, KREMEN2, SMU1, PIM1, CBLC, RGPD2, RGPD1, C8orf33, CDIN1, ENTPD4, CCSAP, MVB12A, FAAP20, ECHDC3, FDPS,
STING1, SSBP2, GRAMD4, HSPE1-MOB4, HSPE1, HSPD1, SELPLG, CD300LF, ANGEL2, DYM, ZBTB6, CTSS, PARP2, WDR47, MTRNR2L10, ELK1, MIA3, SYT11, RAD51AP2, GON4L, ZMPSTE24, SLC25A53, PTPRN2, ATP5MGL, ELP3,
ZNF335, RBBP5, MTRNR2L9, RNF149, CD68, DPEP2, RNF14, KIAA0930, PDSS2, TJP3, COPS4, RWDD1, FGFR3, SLC25A44, ZER1, MLKL, ACTR10, MFSD2A, ZNF784, TSNAX, VARS1, ANKLE2, RPL21, SUDS3, UCN2,
MDM2, IPO13, MRPS7, GGA3, CYP51A1, CACTIN, MRPS5, CCL3, PDAP1, BUD31, CDKL4, ICE1, NFYC, USP45, UBR7, GON7, CAP1, RPS12, RNF24, PYCR3, APOBEC3D, TNNI2, RPL39, TPST2, SELENOF,
HS2ST1, KCTD2, ATP5PD, TBL1X, NUP205, PTGES2, NVL, CAPRIN1, COL18A1, PES1, MED13L, CDK5RAP1, HENMT1, SLC39A4, MCEMP1, FBXO9, EIF4ENIF1, NUP85, C19orf48P, H2BC17, DPH6, PAXX, ZNF93, TMED1, OST4,
PNO1, MTRNR2L6, DYNC1LI2, STAM2, SLC25A30, WDR74, PSMG2, LRRC3, CEP76, ZNF576, IRGQ, UBE2I, RABL2B, CDC50A, RPS6, TBCK, COMMD1, CCT4, AIMP1, BAG6, CGB1, LRR1, REXO1, ZNF808, SKP1,
RPL35A, DRC9, DDX39B, POLR2J3, GADD45GIP1, ZNF124, HADHB, HADHA, EFTUD2, DNAAF19, SPOP, HSD11B2, ORAI2, SLC30A1, SYCP1, SMC2, AP2S1, TSC1, KAT6A, GFI1B, ZRANB2, SMIM15, SMAP2, RPL31, DOK3,
POLE2, NIPBL, ATXN7L2, PEX3, OSGEP, APEX1, ADAT2, MAPKAPK5, ZNF658, ZCCHC3, ZC3H6, BCAS2, USP1, ANAPC5, RPS23, PSMD12, CCL3L3, CCL3L1, ATP6AP1L, DNASE2, TSN, GOSR2, H2BC10, PAF1, EPDR1,
GOLGA5, INTS5, GABPB2, ZBTB45, PBLD, HNRNPH3, BZW2, ANKMY2, CALM1, HSPA9, ANAPC7, TPK1, TOR1AIP1, USP17L5, USP17L30, USP17L29, USP17L28, USP17L27, USP17L26, USP17L25, USP17L24, SRD5A1, NME6, MUC1, CYP4F11,
TSACC, CCT3, ANP32E, DCTN1, PSMC3, BLCAP, WIPI1, TSPAN4, DPY19L4, PPCDC, VDAC2, FFAR4, AGMAT, SNAP47, JMJD4, TMEM242, SIRT4, CDK5RAP3, RAD52, NME1-NME2, NME1, MBNL1, FRAT1, RBKS, PPM1M,
DHRS9, BABAM2, SAR1B, VTI1B, CEBPG, SEC61B, FARSB, ALG2, GORAB, RBM34, SLC35B1, KEAP1, RPS7, XKR8, NOTCH1, FOXJ3, CTNNB1, ATP5MG, SLC5A4, RPS10-NUDT3, RPS10, IGFBP7, RXYLT1, FUS, TM9SF1,
MRPL34, LYRM4, IFNGR1, FARS2, HCFC1, PSMD4, IBA57, TAF9, SF3B3, RAD17, PROSER1, NHLRC3, HSPH1, EXO5, COG4, AK6, COXFA4, MED23, EVI2A, SVBP, ERMAP, GNAI2, EXOSC5, BCKDHA, MIB2,
CDC73, TATDN3, RAB13, NSL1, TNPO1, SPATC1L, TBC1D5, RPL28, NIPA2, SENP6, RPS27A, CLHC1, AGO2, VGF, ZZEF1, CYB5D2, XPNPEP3, ST13, NCLN, MMAA, JRK, DENND2D, OAZ3, MRPL9, ZNHIT1,
PLOD3, MRTO4, LARGE2, VCF2, EMC1, ACADM, CCNC, ZFP69, VCF1, MTNAP1, RPL5, PTPN3, EXOSC8, ALG5, CCR1, AXDND1, SCRIB, KLHL20, EIF2D, PSMD1, NUF2, DCP1A, CYBC1, USPL1, USP42,
TOMM40L, HMGB1, SF3A3, RPL7, RDH10, POLR2B, PAK1IP1, NOA1, NDUFA10, FCGR2A, C6orf52, LPAR1, DOCK8, TCF12, FUT4, RLF, MPHOSPH6, POLDIP3, HEXIM2, DNAJB2, ABCG1, PHIP, ACVR1, TBL1XR1, PPIH,
POLR2E, NOTCH2NLA, SDHD, PLEKHM3, TRMT2A, RMI1, RIOX1, RANBP1, HNRNPK, GBA1, RACK1, DYNC2I1, ATP2C1, FLI1, SEC13, CDC20, YBX1, CITED2, CEBPA, WDR36, SLC39A7, RXRB, MRPL21, IGHMBP2, HNRNPA1L2,
AQR, TTC14, RCC1, MRPL1, CD1A, EEF2, TMEM68, TGS1, RPL38, ARHGAP1, RPL8, NUDT5, ARHGAP11A-SCG5, ARHGAP11A, SNX16, SDF2L1, PXT1, KCTD20, GTF3C3, COX7A2L, UTP3, PCBP1, HELZ2, DAGLB, PTGS2,
PI4KB, PRMT2IP, CDKN2C, SUGT1, PCYOX1, CD38, SLC1A5, PABPC4, HMBS, RAB11B, PCIF1, S100A2, ERLIN2, TRAP1, TMPPE, SMIM11B, SMIM11, RPN2, MROH8, GLB1, EIF2S3, RFX3, ERCC6L2, DR1, VILL,
TMA16, THSD7A, SLC3A2, RABGGTB, PPT1, NAIP, SEC22B, HDAC9, AP3S2, SART3, MDM4, ISCU, GADD45A, TTI2, TAF6, SCNM1, MRPL35, LYSMD1, FNTA, CNPY4, ATF4, RABL2A, PHLPP1, NAT10, MPV17L,
CITED4, ZNF684, ZFP69B, UFM1, TAF15, RAB11FIP1, MTF2, AP3S1, TENT2, RPL36, RNF6, PRADC1, NUP54, COPS7B, CCT7, RPL37, UFL1, SRSF3, SNRPE, C17orf58, SEC63, CGAS, RNF115, POLR3C, NDUFAF1,
CLK1, TEX19, TARBP2, RRP1, RPS15, HMGA1, VPS52, RPS27, RPS18, RASSF5, PRRG2, NOSIP, VAMP4, MAP1LC3B2, RPS3A, RPL11, KCNQ4, IER5, HDGFL2, GPSM2, APLP2, TMEM214, RIMS3, PCBD2, COX7A2,
ADGRL2, PLD6, NLRP3, JUN, CCNT1, ST3GAL3, SELENOH, PPP6R1, GBE1, ZNFX1, SRF, SART1, RPS8, RND2, PSMB7, PROS1, MRPL39, CTSZ, AZIN1, TFDP3, TBPL1, SEC11C, SDHAF2, PTK6, NRDC,
CPSF7, COA6, CDT1, SRSF7, MRPL40, HIRA, DENND4B, PDCL3, GTF2B, ARID2, RRP15, NEK2, EPS15, SHLD2, NFX1, GLUD1, ABCB4, TEFM, RPLP1, HNRNPU, FAM227B, DTWD1, SATB1, RPS6KC1, CPOX,
BRIX1, ASH2L, ALKBH3, ZSWIM6, H4C15, H4C14, MAN2C1, IFT74, BLOC1S6, SLC35F6, TRAPPC14, CHST15, RPL27, SPCS1, KRR1, GLT8D1, COX20, RALGAPA1, NDUFS3, MRPL44, KDM5B, KBTBD4, HUS1, ARID1A, PPP4R3A,
NDRG1, DNAJC11, VPS29, USP3, TSPAN10, RAD9B, NPLOC4, DDX6, ACTR3, PUF60, MARCHF7, C14orf119, ACIN1, TRIP4, PRKAB2, CHD1L, TAF4, ZCWPW1, MEPCE, ZCWPW2, AZI2, TFEC, DUSP28, COA7, ANKMY1,
SLC25A16, S100A4, KLHL27, DUS1L, HEYL, SLC38A2, PEX5L, PDCL, MCTP1, TKTL1, TEX28, MTCH1, LAPTM5, TMEM87A, GANC, CCAR2, NCAM2, STXBP5, FSD2, FCHO2, INPP5D, CPSF1, TAF12, SNRPD1, GSTA4,
SH2B1, RPL29
